landscape
Homo sapiens, Harmonizome dataset GeneRIF Biological Term Annotations

Set type: biological term
Association: gene-biological term associations from literature-supported statements describing functions of genes
Measurement: association by literature curation

Genes (37):
- ACHE (acetylcholinesterase (Yt blood group))
- AKT1 (AKT serine/threonine kinase 1)
- APP (amyloid beta precursor protein)
- CASP8 (caspase 8)
- CBFA2T3 (CBFA2/RUNX1 partner transcriptional co-repressor 3)
- CISD1 (CDGSH iron sulfur domain 1)
- CSK (C-terminal Src kinase)
- DHH (desert hedgehog signaling molecule)
- DISC1 (DISC1 scaffold protein)
- EGFR (epidermal growth factor receptor)
- ELAVL1 (ELAV like RNA binding protein 1)
- ESR1 (estrogen receptor 1)
- ETFA (electron transfer flavoprotein subunit alpha)
- FOXM1 (forkhead box M1)
- FUS (FUS DNA/RNA binding protein)
- GLIS2 (GLIS family zinc finger 2)
- GSTA1 (glutathione S-transferase alpha 1)
- H3-3A (H3.3 histone A)
- HIRA (histone cell cycle regulator)
- HLA-B (major histocompatibility complex, class I, B)
- HTT (huntingtin)
- IL1B (interleukin 1 beta)
- KIF11 (kinesin family member 11)
- KRAS (KRas proto-oncogene, GTPase)
- MDM2 (MDM2 proto-oncogene)
- MTA1 (metastasis associated 1)
- RHEBL1 (RHEB like 1)
- SLC12A2 (solute carrier family 12 member 2)
- SLC6A4 (solute carrier family 6 member 4)
- SMURF2 (SMAD specific E3 ubiquitin protein ligase 2)
- SRP19 (signal recognition particle 19)
- SUMO1 (small ubiquitin like modifier 1)
- TARDBP (TAR DNA binding protein)
- TP53 (tumor protein p53)
- UHRF2 (ubiquitin like with PHD and ring finger domains 2)
- VHL (von Hippel-Lindau tumor suppressor)
- ZNF154 (zinc finger protein 154)
